# LAIR1

Organism: Homo sapiens
Source: miEAA, NPInter mature

microRNAs (24):
hsa-miR-3137, hsa-miR-622, hsa-miR-593-3p, hsa-miR-3154, hsa-miR-875-3p, hsa-miR-212-3p, hsa-miR-744-3p, hsa-miR-558, hsa-miR-3139, hsa-miR-664a-3p, hsa-miR-517-5p, hsa-miR-320e, hsa-miR-518c-3p, hsa-miR-22-3p, hsa-miR-708-3p, hsa-miR-28-3p, hsa-miR-182-3p, hsa-miR-132-3p, hsa-miR-4251, hsa-miR-9-3p, hsa-miR-320b, hsa-miR-1299, hsa-miR-320a-3p, hsa-miR-508-3p
